Factor: HST2 (histone deacetylase HST2)
Species: Saccharomyces cerevisiae
Database: ChIP-Atlas target genes
Method: ChIP-seq peaks within 1 kb of the transcription start site, averaged over public experiments; at most 1,000 genes are listed

Genes ranked by mean peak score (55):
- YLR162W (uncharacterized protein)
- YLR161W (uncharacterized protein)
- YLR159W (uncharacterized protein)
- YLR156W (uncharacterized protein)
- RRT15 (Rrt15p)
- PTR3 (Ptr3p)
- CDC14 (phosphoprotein phosphatase CDC14)
- YNR077C (uncharacterized protein)
- YJR115W (uncharacterized protein)
- TDA4 (Tda4p)
- RSM7 (mitochondrial 37S ribosomal protein uS7m RSM7)
- YHR054C (uncharacterized protein)
- CUP1-2 (metallothionein CUP1-2)
- CUP1-1 (metallothionein CUP1-1)
- YLR154C-G (uncharacterized protein)
- VPS55 (Vps55p)
- YPR203W (uncharacterized protein)
- YHR218W (uncharacterized protein)
- YHL050C (uncharacterized protein)
- YHL049C (uncharacterized protein)
- YFL065C (uncharacterized protein)
- YER189W (uncharacterized protein)
- YBL111C (uncharacterized protein)
- YFL068W (uncharacterized protein)
- YER190C-B (uncharacterized protein)
- YFL066C (Y' element ATP-dependent helicase)
- YEL077C (Y' element ATP-dependent helicase)
- YPR204W (Y' element ATP-dependent helicase)
- YPR202W (uncharacterized protein)
- YML133C (Y' element ATP-dependent helicase)
- YLL067C (Y' element ATP-dependent helicase)
- YLL066C (Y' element ATP-dependent helicase)
- YFL064C (uncharacterized protein)
- YFL067W (uncharacterized protein)
- TAR1 (Tar1p)
- YHR219W (uncharacterized protein)
- YBL112C (uncharacterized protein)
- YPR158W-A (gag protein)
- YOR142W-A (gag protein)
- YOL103W-A (gag protein)
- YMR051C (gag protein)
- YML045W-A (gag protein)
- YLR256W-A (gag protein)
- YGR161C-C (gag protein)
- YGR038C-B (gag-pol fusion protein)
- YGR038C-A (gag protein)
- YER159C-A (gag protein)
- YDR316W-A (gag protein)
- YDR098C-B (gag-pol fusion protein)
- YDR098C-A (gag protein)
- YBR012W-A (gag protein)
- YLR159C-A (uncharacterized protein)
- YLR157C-C (uncharacterized protein)
- YLR156C-A (uncharacterized protein)
- YLR154C-H (uncharacterized protein)
